Hyperbilirubinemia
Homo sapiens, Enrichr library DisGeNET

Set type: genes associated with a disease
Resource: https://www.disgenet.org

Genes (55):
- UGGT1 (UDP-glucose glycoprotein glucosyltransferase 1)
- UGT1A6 (UDP glucuronosyltransferase family 1 member A6)
- HAMP (hepcidin antimicrobial peptide)
- UMPS (uridine monophosphate synthetase)
- UGT1A5 (UDP glucuronosyltransferase family 1 member A5)
- IL13 (interleukin 13)
- HMOX1 (heme oxygenase 1)
- ABCC2 (ATP binding cassette subfamily C member 2)
- SLC22A7 (solute carrier family 22 member 7)
- ABCB1 (ATP binding cassette subfamily B member 1)
- SLCO1B3 (solute carrier organic anion transporter family member 1B3)
- SLC17A5 (solute carrier family 17 member 5)
- RDX (radixin)
- MIR142 (microRNA 142)
- UGT1A4 (UDP glucuronosyltransferase family 1 member A4)
- BCL2 (BCL2 apoptosis regulator)
- UGT1A8 (UDP glucuronosyltransferase family 1 member A8)
- CARTPT (CART prepropeptide)
- SERPINA13P (serpin family A member 13, pseudogene)
- IL2 (interleukin 2)
- SLCO1B1 (solute carrier organic anion transporter family member 1B1)
- SEC23B (SEC23 homolog B, COPII component)
- ALAS2 (5'-aminolevulinate synthase 2)
- SLC35A2 (solute carrier family 35 member A2)
- UGT1A (UDP glucuronosyltransferase family 1 member A complex locus)
- JAG1 (jagged canonical Notch ligand 1)
- CDAN1 (codanin 1)
- UGT1A9 (UDP glucuronosyltransferase family 1 member A9)
- ABO (ABO, alpha 1-3-N-acetylgalactosaminyltransferase and alpha 1-3-galactosyltransferase)
- NT5C1A (5'-nucleotidase, cytosolic IA)
- UGT1A3 (UDP glucuronosyltransferase family 1 member A3)
- IBSP (integrin binding sialoprotein)
- UGT1A1 (UDP glucuronosyltransferase family 1 member A1)
- UGT1A7 (UDP glucuronosyltransferase family 1 member A7)
- ABCC3 (ATP binding cassette subfamily C member 3)
- HMGB1 (high mobility group box 1)
- UBL4A (ubiquitin like 4A)
- TBC1D9 (TBC1 domain family member 9)
- CALB1 (calbindin 1)
- CNDP1 (carnosine dipeptidase 1)
- CYP2B6 (cytochrome P450 family 2 subfamily B member 6)
- HMBS (hydroxymethylbilane synthase)
- NR1I3 (nuclear receptor subfamily 1 group I member 3)
- TNF (tumor necrosis factor)
- G6PD (glucose-6-phosphate dehydrogenase)
- PVALB (parvalbumin)
- ABCG2 (ATP binding cassette subfamily G member 2 (JR blood group))
- UGT1A10 (UDP glucuronosyltransferase family 1 member A10)
- GPT (glutamic--pyruvic transaminase)
- AICDA (activation induced cytidine deaminase)
- CSF3 (colony stimulating factor 3)
- IFNG (interferon gamma)
- HLA-DRB1 (major histocompatibility complex, class II, DR beta 1)
- F7 (coagulation factor VII)
- MT1E (metallothionein 1E)
